GO term: granulocyte colony-stimulating factor receptor binding
Species: Sus scrofa
Database: Gene Ontology annotations
Description: Binding to a granulocyte colony-stimulating factor receptor.
Identifier: GO:0005130
Synonyms: G-CSF receptor ligand; GC-SF receptor ligand; granulocyte colony stimulating factor receptor binding
Parent terms: is a cytokine receptor binding; is a growth factor receptor binding
Aspect: molecular function
Evidence codes: IBA biological aspect of ancestor; IEA electronic annotation

Genes annotated directly (1):
- CSF3 (colony stimulating factor 3): enables, IEA; IBA
